GO term: interleukin-23 binding
Species: Macaca mulatta
Database: Gene Ontology annotations
Description: Binding to interleukin-23.
Identifier: GO:0042019
Synonyms: IL-23 binding
Parent terms: is a cytokine binding
Aspect: molecular function
Evidence codes: IEA electronic annotation

Genes annotated directly (2):
- IL12RB1 (interleukin 12 receptor subunit beta 1): contributes to, IEA
- IL23R (interleukin 23 receptor): contributes to, IEA
